Hawkinsinuria
Mus musculus, PathWhiz, Enrichment Map gene sets

Identifier: PW000181
Note: members projected from human orthologs

Genes (15):
Aldh3a1 Dbh Maoa Dct Comt Got1 Aoc1 Mif Pnmt Hgd Haao Fah Ddc Tyr Gstz1
